Organism: Homo sapiens
Source: miEAA, miRPathDB GO Biological process mature

microRNAs (23):
hsa-miR-1-3p, hsa-miR-101-3p, hsa-miR-125b-1-3p, hsa-miR-133a-5p, hsa-miR-133b, hsa-miR-135a-5p, hsa-miR-135b-5p, hsa-miR-138-5p, hsa-miR-144-5p, hsa-miR-145-5p, hsa-miR-146a-5p, hsa-miR-148a-3p, hsa-miR-200b-3p, hsa-miR-200c-3p, hsa-miR-206, hsa-miR-218-5p, hsa-miR-221-3p, hsa-miR-23a-3p, hsa-miR-23b-3p, hsa-miR-29a-3p, hsa-miR-30c-5p, hsa-miR-31-5p, hsa-miR-625-3p

microRNA set: actin filament bundle assembly
